decreased retina apoptosis
Mus musculus, Mouse Genome Informatics, Mammalian Phenotype annotations of single-gene genotypes

decrease in the number of cells in the retina undergoing programmed cell death

Identifier: MP:0030006
Synonyms: decreased retinal apoptosis; reduced retina apoptosis; reduced retinal apoptosis
Parent terms: is a decreased apoptosis; is a abnormal retina apoptosis

Genes whose perturbation gives this phenotype (6):
- Fos (Fos proto-oncogene, AP-1 transcription factor subunit): Fos<tm1Wag>/Fos<tm1Wag> PMID:11069886
- Zfp110 (zinc finger protein 110): Zfp110<tm1Mpin>/Zfp110<tm1Mpin> PMID:10545116
- Plat (plasminogen activator, tissue): Plat<tm1Mlg>/Plat<tm1Mlg> PMID:15451307
- Rb1 (RB transcriptional corepressor 1): Rb1<tm1Jyjw>/Rb1<tm1Jyjw> PMID:12360286; Rb1<tm1.1Jyjw>/Rb1<+> PMID:12360286
- Ddit4 (DNA-damage-inducible transcript 4): Ddit4<tm1Fein>/Ddit4<tm1Fein> PMID:15452091
- Tgfbi (transforming growth factor, beta induced): Tgfbi<tm1.1Nap>/Tgfbi<tm1.1Nap> PMID:26387839
